Organism: Homo sapiens
Source: Harmonizome dataset DGIdb Drug Targets 2026
Set type: drug
Association: protein-drug associations by data aggregation and curation
Measurement: association by data aggregation

Genes (13):
AOC3, MAOB, MAOA, CYP2C8, SLC6A3, SLC6A4, SLC6A2, RAB9A, CYP3A4, CYP2C19, CYP1A2, CYP2D6, EHMT2

Gene set: PHENELZINE
Link: https://dgidb.org/results?searchType=drug&searchTerms=PHENELZINE
